protein localization to cleavage furrow
Canis lupus familiaris, Gene Ontology annotations

A process in which a protein is transported to, or maintained in, a location within a cleavage furrow.

Identifier: GO:1905345
Synonyms: protein localisation in cleavage furrow; protein localisation to cleavage furrow; protein localization in cleavage furrow
Parent terms: is a protein localization to membrane; is a protein localization to cell division site; is a protein localization to cell periphery
Aspect: biological process
Evidence codes: IEA electronic annotation

Genes annotated directly (1):
- RAB11FIP3 (RAB11 family interacting protein 3): involved in, IEA
